Compound: PD241566
Species: Homo sapiens
Database: Probes & Drugs

Targets (4):
- CHRM4 (cholinergic receptor muscarinic 4): cellular pActivity 5.5
- CHRM1 (cholinergic receptor muscarinic 1): cellular pActivity 7.7
- CHRM3 (cholinergic receptor muscarinic 3): cellular pActivity 5.9
- CHRM2 (cholinergic receptor muscarinic 2): cellular pActivity 5.4
